Nkx3-1 (NK3 homeobox 1) (part 1 of 3)
Mus musculus, TFLink, small- and large-scale evidence

Targets (8611):
Lrch4, Tmem210, Rrp1b, Zfp36l2, Malsu1, Tmub2, Adgrl1, Rnf225, Ddx56, Blm, Pip4k2b, Srd5a1, Gprc6a, Cobll1, Inpp1, Pxylp1, Arl2, Fcgbp, Efcab14, Zfp516, Tnfsf12, Atpaf1, Npm3, Inip, Trim24,
Ipo7, Npas2, E2f2, Ganc, Prickle2, Mok, Misfa, Cask, Zfp952, Fastkd3, Scai, E4f1, Prim2, Plcd3, Rbm38, Tmc6, Nek11, Babam1, Arhgef16, 1700056E22Rik, Dnaja1, Fbxo3, Atp7b, Tmem120a, Leng8,
Sult1d1, Gapdh, Foxd2, Ccdc14, Neu2, Rnf10, Gm38303, Ppp1r14b, Cwf19l2, Dnali1, Acnat2, Rad50, Vps72, Fam53c, Cyp2j6, Hus1, Rbck1, Arfgap1, Apex1, Hdac6, Wdr18, Surf4, Polr2c, Tmem238l, Lrrc59,
Cox7a2, Dcaf15, Fam110c, Ppp2r3c, Nsmce3, Setd1a, Ttc8, Pdk3, Rmdn3, Zfp418, Tyms, Cdc42ep5, Supv3l1, Taf6l, Pcdh8, Mphosph8, Pgam1, Acad8, Synj2bp, Fbxo27, Rnf149, Smc6, Rap1a, Gemin4, Mtmr1,
Slc25a5, Atp6v0a2, Akt1, Piezo1, Idh3b, Slx4, Kptn, Ctsa, Psd4, Chm, Mrpl17, Mbnl1, Skap2, Marchf9, Sppl3, Slc25a39, Tdrkh, Krt83, Atp9b, Uba6, Klf7, Thumpd1, Fhad1, Mia3, Zswim3,
Pabpc4, E130116L18Rik, Naa10, Gsr, Doc2b, Nlk, Ubash3b, Tsn, Agrn, Phf5a, Tmem165, Pnkd, H2-T22, Eloc, Sat1, D930020B18Rik, Drap1, Prkaa1, Or6c202, Proser1, Nckap5l, Cstb, Sgta, Nrbp1, Pik3cb,
Slc9a2, Tspyl1, Pspc1, Vdac3, Chd8, Zfp414, Ivd, Gemin2, Spty2d1, Perp, Strip2, Cc2d1a, Ro60, Arhgap1, Crbn, Isoc1, Bysl, Prkcsh, Sh3bp2, Zfp229, Rnf32, Lin7b, Ago2, Banf1, Gm20422,
Pabpn1, Lypd8l, Rps25, Ralgapa2, Zbtb7b, Epg5, Rgl3, Rnf2, Ipo11, Mtco2, Spef1l, Majin, Rbl2, Zfp942, Mecr, Pcyox1, Napepld, Ints11, Nsl1, Muc4, Prps1l3, Rps16, Abcf3, Cdhr4, Rps27a,
Spin2c, Hal, Trex1, Usp32, Zfp87, Cnbd2, Eef1b2, Gbe1, Map6d1, Sorbs1, Hapln4, Ing3, Rcan1, Sass6, Znrf2, Ccl25, Odr4, Nmnat3, Tnrc6b, Hmgxb4, Rbm15b, Cwf19l1, Fundc2, Pter, Map4k1,
Mtfmt, Thap7, Gstm1, Plekhd1, Cep44, Cracd, Zfp868, Rps15, Muc1, Grip1, Ccdc157, Os9, Cep126, Pdpr, Pigf, Plscr1, Tprg1l, Polm, Spin1, Tmbim4, Chka, Mxi1, Csnk1d, Psmd7, Dync1i1,
Edrf1, Brwd3, Zfp451, Zfp563, Cib2, Pygl, Trub1, Vps13d, Ido2, Xxylt1, Mrgpra9, Dda1, Mief1, Crtc1, Hip1, Traf3ip2, Pomp, Bccip, Snx33, Or2at1, Smurf2, Pttg1, Sf1, Fasn, Gm21985,
Ranbp17, Map3k6, Nmt1, Wsb1, Atp5if1, Serinc5, Rnf187, Tpmt, Erln, Cab39l, Ehbp1, Pphln1, Dbr1, Nudt12, Eif3d, Ipo9, Cln5, Ergic1, Stap1, Tent2, Mrpl38, Tbc1d14, Adamtsl3, Rps9, Lamtor1,
Fahd1, Gramd1c, Rab32, St7l, Zfp574, Tmem53, Mdm2, Dus4l, Slc16a10, Ica1, Vps33a, Mrps18a, Rbm18, Cry2, Cercam, Gnpat, Slc18a1, Elovl6, Abhd17b, Urb1, Gm10643, Arhgef11, Slc35b1, Moap1, Lifr,
Psma1, Shkbp1, Plet1, Sgo2, Coa7, Zfp606, Tube1, Mindy4, Tigd5, Ttc14, Zmpste24, Sypl1, Daglb, Slc38a2, Ccdc66, Ift25, Pex12, Slc25a19, Kifbp, Rnf214, Lzts2, Inpp5a, Nubp2, Wipi1, Zmiz2,
Rnf31, Uqcrc2, Glyr1, Kcne2, Zfp825, Mtbp, Ass1, Klhl9, Zfp180, Cers2, H13, Stoml1, Camsap3, Fem1c, Mrs2, Setd2, Psap, Golim4, Oma1, Mthfr, Vhl, Kif13a, Ndor1, Sorbs3, Cdk5rap3,
Pdcd6ip, Uros, Coxfa4, Hgf, Dnai1, Ndufs4, Polr3gl, Tln1, Snrpd3, Chd3, Or55b3, Cfap410, Crybg2, Bop1, Slc8b1, Brme1, Rab5a, Ffar3, Exoc3, Foxo3, Plxna2, Cep104, Nelfa, Aopep, Prom2,
Fam220a, Naa20, Jtb, Rsph3a, Mad1l1, Nup43, Ubqln1, Glis2, Cuta, Cfap53, Dkc1, Atp5f1d, Cggbp1, Marchf6, Haus3, Ppfibp2, Brd9, Golph3, Zfp41, Syt12, Taf13, Hsp90b1, Arf1, Oxld1, Cwc22,
9130008F23Rik, Zbtb38, Tmem123, Slc9a4, Inafm1, Dyrk3, Cyb5b, Acvr2b, Ndufs3, Baz1a, Abi2, Pls3, Polr2j, Kbtbd13, 9430015G10Rik, Osbpl1a, Oaz2, Sbsn, A930009A15Rik, Trip12, Cfap299, Tfb1m, Eef2, Nedd1, Gpd1l,
Apba1, Fuca2, Tbc1d32, Rbmx, Fry, Dnah11, Tpp2, Gtf2h1, Icmt, Hnrnph2, Crebl2, Fryl, Cul4a, Trmt112, Iqank1, Scrib, Inhba, Mfsd6, Pfkfb2, Mgat1, Carinh, Tmed6, Lat2, Birc6, Sult6b1,
Rapgef6, Reep4, Zfp438, Trappc3l, E130208F15Rik, Cep170, Zwint, Clic5, Ago1, Alg6, Aph1b, Sgo1, Gtf2h2, Papola, Agfg1, Atp6ap2, Olah, Rpl17, Mcoln2, Csta1, Arhgef10l, Slc39a10, Polr2e, Rab3gap2, Arhgef2,
Cpa2, Brd1, Arih2, Edc3, Itpr1, Plch1, Sesn1, Gpr82, Gnl3, Csnk1g3, Lrrc3c, Acad9, Hnrnpab, Baiap2, Cep83, Rab33b, Tmem18, Rrs1, Pars2, Arf3, Ntaq1, Npepps, Fastkd1, Snhg16, Ube2k,
Zbtb7a, Fh1, Rfxank, Tmem203, Lsm14b, Zfp871, Mettl8, Abcc2, Dhrs11, Sec22a, Cox7c, Ptrhd1, Psmc5, Peds1, Acad11, Exosc10, Mthfd1l, Frmd6, Rnaseh2a, Ercc3, Mex3d, Cipc, Pcp4, Dbnl, Calu,
Tmem131, Mmgt2, Srpra, Zcrb1, Rbm26, Tbc1d1, Ppil3, Gabarapl2, Adam11, Tgm1, Anapc16, Nbr1, Etfdh, Gpn3, Ubr2, Txlng, Prdm2, Irf2, Acaa1a, Nsmce1, Adipor2, Bptf, Trim65, Tigar, Wipf2,
Zfp174, Cyth2, Snrnp48, Nudcd3, Chd6, Zyg11b, Ccdc124, Fmc1, Slc27a2, P3h2, Mtmr6, Arap1, Mtrf1l, Sertad1, Spryd4, Khk, Oxnad1, Tmem128, Mbip, Klhdc8b, Tgds, Fcgrt, Alg8, Gcat, Foxo1,
Ltbp2, Fam168b, Hilpda, Timeless, Ptprj, Arid5a, Dpy19l1, Prrx1, Ppp1r9b, Rbm45, Fam3c, Mast4, Scnm1, Smap1, Exog, Pdgfa, Mettl16, Ppme1, Fyb2, Qars1, Cops6, Hibadh, Ccdc43, Hars1, Nsun5,
Atg101, Pdzk1ip1, Ddx25, Boll, Sympk, Ap1m2, Ube2m, Zcchc3, Akr1b7, Nemp1, Gse1, Il3ra, Nus1, Zfp74, Tcf3, L3hypdh, Odad3, Tinf2, Rbx1, Btg2, Fubp3, Nfatc3, Cdc50a, Zfp81, Bcs1l,
Sf3a2, Fig4, Clta, Cdc42se2, Coil, Washc1, Slc35a3, Pycard, Trmt10b, Aptx, Acad10, Izumo4, B3gat3, Rer1, Ebpl, Lrpprc, Ptpn3, Tnfaip8, Ciz1, H3c1, Crebrf, Clint1, Ndufaf5, Ppp4r3b, Acss1,
Pigs, Smarcd1, Tmem160, Brms1l, Gatc, Dusp7, Ncapg2, Cyth1, Gpatch4, Rwdd2a, Aldh1a1, Paqr3, Dpp4, Gna11, Rsf1, Uba3, Foxk2, Npr1, Rdh12, Fxr2, Lrrc1, Snx14, Utp25, Arl5a, Gm20715,
G430095P16Rik, Myc, Timm10, Samtor, Acsl4, Cdk20, Card19, Rfx2, Sav1, Luzp1, Slc29a1, Abcf2, Mkln1, Ildr1, Prpf40b, Alkbh8, Vapa, Eif2b3, Slc25a38, Lsm10, Eef1akmt4, Pde6h, Fah, Dcaf17, Ddx19a,
Ldha, Mocs1, Ggn, Gpld1, Psmd8, Sec11c, Kcng2, Ccdc25, Shisa5, Parm1, Oasl2, Chmp4c, Srd5a3, Eif3m, Tbc1d22a, Psph, Cse1l, Cep72, Mid1ip1, Mtrex, Crem, Mettl9, Fam227b, Clca4b, Rtn4rl1,
Cfap97, Mcf2l, Ikbip, Zfp300, Kmt2b, Mmgt1, Pde6d, Slc35a1, Dcp2, B3gnt8, Dctn5, Purg, Fnbp4, Mmd, Anp32e, Trmt1l, Agpat3, Hist1h2ap, Nagpa, Msl3, Adgrf1, Cox7a1, Aven, Psmd4, Pomgnt2,
Cep128, Prpf31, Nudt5, Zeb2, Mrpl11, Ogdh, Tmem14a, Hmgcs2, Cfap119, Dnttip1, Jade1, Rbsn, Ndufs2, Vps39, Gphn, Bloc1s6, Creb1, Evi5l, Proser2, Sfxn3, Ap5s1, Sfi1, Tmem167, Sertad4, Tecr,
Pla2r1, Zfp367, Camk2d, Cln8, Elof1, Mcts1, Pim2, Spata33, Aldh18a1, Rnf4, U2af1l4, Skp2, 9130230L23Rik, Atp6v0e2, Naa60, Anks6, Dyrk2, Psmc2, Git2, Ptbp2, Mboat4, Lmnb2, Asb15, Syvn1, Kif20a,
Zfp212, Ccar2, Gxylt2, Cst11, Nop56, Phf20l1, Rab3c, Dync1i2, Zfp689, Mzf1, Etv4, Qtgal, Epb41l5, Clcn3, Stam, Lrp2bp, C1ra, Acot9, Fos, Tgfbr3, Gtf2a1, Tnfaip8l1, Gosr1, Tnfrsf21, Zfp740,
Hif1an, Zmym1, Cdyl2, Or2l13b, Lrrc28, Coq8b, Fcgbpl1, Ercc2, Bcl9l, Art3, Kdsr, Zranb2, Tprkb, Tstd1, Wwc2, Pias3, Polr1f, Gpr137c, Msl3l2, Dapl1, Tbc1d8b, Zfp64, Foxo6, Cblc, Hoxa11,
Champ1, Vti1b, Bambi, Fundc1, Slc6a20b, Narf, Pex16, Tcf12, Pcif1, Acp3, Fpgs, Eif2ak4, Polrmt, Rpl7a, Islr2, Ces1d, Clcn2, U2af1, Tsc22d3, Ren1, Cfap300, Tbc1d2b, Decr1, Tbc1d25, Metap1,
Bcas1, Tpt1, Ubr3, Surf2, Ttll5, Lonrf1, Pacrg, Capn7, Hepacam2, Zfp319, Smad4, Dlg1, Arhgap11a, Zfp398, Hook3, Mrpl3, Rbpj, Kif21a, Rpl30, Dus1l, Kdm5d, Unc119, Pom121, Zbtb35, Coa8,
3110001I22Rik, Krtap2-20, Catspere2, Etnk1, Gm21981, Stx8, Lratd2, Prps1, Pdk2, P3h1, Atp2c1, Eml3, Rab42, Polr3h, Rab31, Gm9747, Leap2, H2ac12, Sf3b2, Oxsr1, Pank3, Ufsp2, Atad1, Gemin7, Dact3,
Rab11a, Rbm34, Dolpp1, Serpinb1a, Lrrc61, Srm, Ap1g2, Dnajc4, Ccdc32, Fancm, Dis3, Srsf4, Helz, Anln, Pnrc1, B4galt1, Cnot9, Rab15, Stx18, Pkn3, Top1, Fam110a, Prr13, Sarm1, Tmem106b,
Maskbp3, Sergef, Irx5, Zan, Gm973, Tns1, Kap, Hoxd8, Cep152, Baz2b, Med1, Azi2, Mtif2, Alg3, Mblac1, Pagr1a, Sumo3, Adarb1, Zfp946, Ercc1, Rbm42, Ikbkg, Syt8, Mpz, Apbb3,
Ptpn11, Cdc25a, Fbxw8, Itga6, Pkn2, Abhd17c, Gata3, Cdc20, Cebpa, Scamp2, 1700064H15Rik, Tpx2, Mafb, Sugp1, Tmem242, 1810024B03Rik, Taok1, Atp6v0a4, Zfp383, Ddx23, Tbc1d8, Mybl2, Cnpy3, Leng9, Tcaf3,
Prr15l, Arl14ep, Anapc7, Vps13c, Cert1, Crocc, Nagk, Vps16, Kctd6, Uvssa, Ice2, Zc3h14, Srebf2, Supt20, Fbxl14, Cdadc1, Rab7, Socs1, Ift57, Tor1aip1, Galnt15, Glrx3, Maf1, C2cd3, Ifnar2,
Slx9, Siva1, Ddx21, Grep1, Mamstr, Sars2, Ubxn1, Ccp110, Txndc17, Tmem39a, Zfp36, Haus4, Sh3bp4, Prdx2, Mcm4, Zfp51, Hccs, Rabgap1, Itih2, Csgalnact2, Traf1, Tyw1, Syt7, Lclat1, Frk,
Abo, Tlcd3a, Ppdpf, Nemf, Pbxip1, Prmt9, Pcgf1, Xpnpep1, Dmxl2, Gmps, Plagl2, Azin1, Hscb, Asxl2, Pnpo, Pnpla2, Eci1, Pclo, Sphk1, Tmem89, Ppp1r35, Dusp8, Tcirg1, Stard7, Guf1,
Zfp27, Brk1, Polr2h, Eri2, Crls1, Polr1g, Ubxn4, Spata31e2, Dst, Ttk, Stk11, Utp18, Zmynd11, Zcchc9, Slc35e1, Rbm8a, Mideas, Tmem101, Supt7l, Atp10b, Ifrd1, Cycs, Evpl, Tbcc, Acot8,
Rfx1, Irx3, Arid4a, Tlcd1, Aldh1l2, Esrp2, Ctu1, Zfp628, Rsl24d1, Dazap2, Egf, Lonp1, Tasor, Gm9922, Nck2, Fam178b, Slc44a2, Sacm1l, Sult1b1, Cul2, Zc3hc1, Nmt2, Trappc10, Bivm, Immt,
Lpin3, Mrps26, Calm3, Nolc1, Rgs12, Amotl1, Mcrip2, Gm10912, Prom1, Gm14190, Klhl18, Dcun1d1, Slc41a2, Dag1, Sdr42e1, Ptp4a1, Cacna1c, Ube2g1, Wwtr1, Ogfod2, Tmem270, Naa40, Gm28778, Ube2d2a, Ctnnd1,
Gm5447, Fuz, Armc7, Prdm9, Chmp1a, Ift70a1, Plk2, Ucp2, Sumf2, Mtcp1, Pik3cg, Cdc42bpb, Dhrs7b, Spag4, Arhgap18, Irf7, Coq6, Abhd14a, Nfkbib, Zmym3, Rpgrip1l, Cox16, Dock4, Gpatch2l, Arl4c,
Kazald1, Hdhd3, Wdr48, Cep295, H2ac23, Slc25a42, Tiparp, Dnajc12, Zranb3, Kif14, Kdg4, Trmt44, Ak6, Dlgap5, Amigo3, Ptov1, Snip1, Tmem154, Gapvd1, Scly, Rab4b, Oip5, Ppp1r15b, Ehhadh, Rhbdd3,
Rpusd3, Hnrnpf, Hoxa10, Stmnd1, Qki, Cdk11b, Ftsj1, Tubgcp6, Invs, Eapp, Dnajb2, Iqch, Maml1, Slc9a9, Prelid3b, Zcwpw1, Mrps30, Rcc1, Mea1, Micos10, Cdk16, Uck2, Tmem132a, Sra1, Slc39a14,
Dclre1a, Sulf1, Thap12, Stra6l, Myl6, Ulk1, Ptma, Zfp281, Cep55, Ap1s2, Nfix, Tars2, Fchsd2, Zfand1, Pask, Hmox2, Lamb2, Pagr1b, Wrn, Glo1, Scmh1, Hivep1, Gm28308, Ss18l2, Copb2,
Scgb2a2, Pdrg1, Rpl35, Fmr1, Ankdd1b, Lrrc26, Pip5k1c, Atg3, Nvl, Mcm6, Bcl7b, Pou2f1, Ccdc167, Slc25a32, Mix23, Tmem50a, Sidt2, Dnpep, Dsc1, Ccdc146, Maml3, Fn3krp, Magi2, Osbp, Gpatch8,
Tasor2, Sptbn1, Naa30, Idh1, Micu1, Tipin, Ppp2ca, Tmco6, Tet3, Bet1, Tspan33, Eif2s2, Jarid2, Dhx35, Ppp1r37, Cnot11, Lrrc40, Mms19, Sgk3, Mob1b, Prkce, Emd, Nsfl1c, Zfp747, Atxn7l3,
Utp4, Kif22, Plekhh3, Il17rb, Prss16, Ints14, Pgls, Kdm4b, Mettl6, Upk1b, Lrch3, Coro6, Grm6, Cpsf3, Ddx39a, Ace2, B3gnt2, Ubald1, Pop4, Tgm2, Capn8, Prpf8, Pgbd5, Pole, Trip13,
Atp8a1, Bok, Larp4, Tesk1, Cr1l, Acsl1, Slbp, Amigo1, Sytl1, Cbfb, Cop1, Mettl18, Fitm2, Pnliprp2, Zhx1, Rad51d, Mrps33, Pogz, Nf1, Inpp5e, Bbip1, Gla, Arl1, Slc35e3, Btbd6,
Nkapl, Gtf2ird1, Pmpcb, Anp32a, Dgat1, Lrmda, Adarb2, Slc17a5, Ndufa11, Rbm33, Dph6, Cep85l, Cxcl17, Gm10719, Abca14, Dhx34, Arpc1b, Ccdc74a, Myef2, Mt1, Zfp428, Gnb1, Acta2, Arhgdib, Alkbh3,
Phax, BC016579, Tomm22, Wdr45, Amdhd2, Spring1, Itpr3, Plekhf2, Entr1, Impdh1, Cks2, Ankrd40, Rpusd1, Wdr7, Uimc1, Grina, Zfp513, Prdm1, Rasal2, Senp1, Xtbd1, Snx29, Alkbh2, Jmjd6, Numb,
Wfdc3, Emc2, Trip11, Taf4b, Pcca, Cacnb3, Skp1, Yju2, Sumo1, Galnt11, Heatr5a, Nfe2l2, Arl3, Gm10642, Prmt5, Ap5m1, Zfp13, Aff1, Hykk, Esr1, Slc26a3, Zcchc14, Stk31, Acy1, Lyn,
Septin9, Mtres1, Top3a, Tubgcp4, Hdac4, Rmnd1, Aebp2, Pde12, Dohh, Wtap, Zfp748, Hs6st1, Trp53rkb, Hps3, Psmd5, Nr1i2, Evi5, Lztr1, Timm17a, Sirt2, Ccni, Armc10, Mthfsd, Afg2a, Tmem94,
Tgfbr1, Ccdc120, Zfp36l1, Slirp, Capstert, H2ac20, Pofut2, Smim19, Gyg1, Fbxw7, Prr29, Cdc14a, Phlpp2, Sco1, Prkab1, Snx12, Zfp938, Stc2, Sdhd, Entpd5, Ehd1, Snrpg, Irak2, Zbed4, Rhot1,
Cdc42se1, Colgalt1, Liph, H2ac7, Itga3, Coro2a, Irf6, Kdm6b, Smpd2, Dock9, Map4, Psmc3ip, Ube2q2, Mul1, Cnot4, Cept1, Nipal1, Trim12c, Miga2, Map4k3, Erc1, Mpc2, Sec24d, Mosmo, Gpr171,
Fahd2a, Cdin1, Tent5d, Scnn1b, Mdfic, Ttc33, Ptprs, Mob3b, Auh, Rnh1, Glud1, Vipas39, Mapkapk3, Snrpa1, Ctsf, Slc68a2, Cenpi, Dennd4c, Obi1, Ift38, Iqck, Racgap1, Alg11, Ola1, Capn5,
Tm6sf1, Pi4kb, Mus81, Ice1, Fosl2, Mrpl42, Setd3, Cysrt1, Pmel, Kat14, Mff, Slc38a7, Tafa2, Wasl, Spns1, Prr14l, Mcm7, Cyp20a1, Prkn, Xiap, Fbxl17, Ppig, Ctnnb1, Akap8, Slain2,
Pbrm1, Ttc13, Tmem87a, Zfp865, Tram1, Smarcd2, Atp5pf, Zbtb26, Tigd2, Agtr1a, Atp5mc2, Sec23ip, Ckap5, Pik3r2, Ccdc88a, Cdc73, Rpp25l, Jmjd7, Tbk1, Rars2, Krt8, Trmt61a, Rps23rg1, Dpm3, Tapbpl,
Snapc2, Rpl6, Emc10, Hoga1, Fam89b, Qrsl1, Dbi, Pttg1ip, Tmem265, Zfp318, Glcci1, Spryd3, Nprl2, Adamts6, H1f3, Ssna1, Vwf, Lias, Hspa8, Pop7, Phf13, Sgcg, Zng1, Zfpl1, Nxpe5,
Prrc2b, H2bc7, Nxph3, Ssh3, Pms1, Twnk, Cnst, Slc9a1, Mapk8ip2, Mpnd, Snapc4, Ripk1, Aig1, Taf12, Cryl1, Tmem208, Rps26, Cpeb3, Ankrd27, Dnajb6, Fbxl15, Wdr70, Pdgfd, Tcf24, Ptpn6,
Sucla2, Rsrc1, Zfp607b, Tada3, Hlf, Rpl5, Pgap1, Abcb5, Tysnd1, Tmem245, Acaca, Gsta4, Mlh1, Sfxn2, B2m, Rpl38, Tmem266, Lasp1, Naa38, Sec13, Zfp512, Plxnb1, Trap1, Tbc1d10b, Akap9,
Zfp235, Zmiz1, Amz2, Aup1, Cdkn3, Cyp39a1, Arpp19, Patz1, Dgkd, Cped1, Dennd2b, Cux1, Gstz1, Them6, Naa50, Ctu2, Paxbp1, Rufy2, Zfp652, Ubxn11, Smim12, Hnrnpr, Sptbn4, Efcab11, Phgdh,
Ocel1, H2bc21, Elk3, Khsrp, Exoc2, A530016L24Rik, Aasdhppt, Tpk1, Srrm3, Rsl1d1, Yipf3, Psmd11, Scd1, Serpinb6a, Gins2, Cdca7, Sycn, Trpm8, Prdm10, Asb11, Fbxo31, Ankrd54, Llgl1, Lao1, Zfp960,
Ncapd2, Otulin, Cnp, Uqcc4, Vps35l, Ubn1, Parp10, Elp2, Rad54l, Sfswap, Magi1, Srrm1, Fezf1, Lgals3, Capzb, Cdc6, Nherf1, Bach1, Tbc1d9b, Mrpl24, Itgb1, Baiap2l1, Lamp1, Gan, Ppp1cc,
Ido1, Trappc1, Arrdc2, Ndufs6, Cox6a1, Cldn8, Zfp354b, Mpp1, Cybc1, Phospho2, Rhog, Gatd3a, Unk, Tchp, Rapgef2, Nampt, Dhx38, Ccdc71, Tmem65, Cog5, Smchd1, Tmed1, Rab3gap1, Mocs2, Slc1a4,
Rab39b, 9530068E07Rik, Trmt11, Rpia, Timm10b, Pfkm, Fancl, Cdk4, Ift27, Gabrp, Endod1, Gmppa, Tcf7, Tm9sf4, Cacnb1, Nup107, Nme2, Cdk9, Reep6, Heatr5b, Sord, Rplp1, Podxl, Tbl2, Frg1,
Birc5, Fndc4, Tmco1, Idua, Prr12, Ddx10, Pde7a, Flvcr1, Nol9, Rpn1, Fam234a, Dtymk, Uqcrq, Stim2, Itln1, Dync1li1, Setx, Abca2, Trip4, Ddhd2, Nsun3, Ep400, Hjurp, Xrn2, Tmem175,
Pepf, Fzd1, Ticam1, Hspb1, Pex26, Celf1, Arid1b, Alcam, Parvb, Brf2, Phldb2, Cbr1, Arhgef7, Cfap54, Spast, Phb1, Kbtbd6, Ube3b, Kyat3, Arpc1a, Ifi30, Sec11a, Eepd1, Sack1g, Litaf,
Dimt1, Wdr36, Ranbp3, Kbtbd8, Eri3, Aldoa, Adpgk, Ostf1, Zfp329, Zfp830, Shprh, Rpl22, Crat, Myh14, Sugct, Gnpnat1, Cdc50b, As3mt, Nudt7, Phtf2, Tdrd3, Dync2li1, Sptlc1, Gm16253, Mcm3ap,
Sema4b, Zfp661, Ufsp1, Tpgs1, Rnf123, Hmmr, Topors, Plek2, Ttc41, Vps41, Rps3, Septin10, Xkr9, G6pc3, Zpbp2, Tenm3, Eef2kmt, Plaat3, Hacd4, Zscan2, Eif2ak3, Tmed5, Cc2d1b, Fermt2, Mydgf,
Xrn1, Hsd3b7, Scaf11, Mid1, Srcap, Kbtbd7, Zfp54, Mcee, Efemp2, Galns, Gpx8, Rhobtb3, Spint1, Slc25a53, Rpap1, Vps36, Zfp384, Aph1c, Rad51b, Mfsd11, Pate7, Casp8, Gsdma, Bmal1, Xab2,
Chad, Lef1, Adam9, Asb3, Fgd4, Eef1akmt3, Ftsj3, Creb3l2, Cog8, B4galnt3, Gba1, Srr, Rtn4, Gm43552, Tyw2, Tnks, Syncrip, Tpp1, Ssbp1, Zfp292, Rev1, Ifi35, Rnf13, Taf3, D5Ertd579e,
Lrp11, Kiaa0895, Polr3c, Hyal2, Kctd9, Otud6b, Atosa, Trpm7, Sel1l3, Tnpo3, Ing1, Farp1, Gnai2, Snx25, Tgif1, Prkag1, Hcfc1, Trnt1, Fam98c, Slc29a2, Ndrg3, Cdkal1, Zbtb24, Spart, Snapc3,
Tbx3, Tmem223, Stk17b, Dhx9, Rps3a1, Mri1, Fbf1, Rab2a, BC049762, Ap3m2, Ndc1, Hyal5, Dnmt3b, Ceacam18, Grcc10, Ubox5, Nudt13, Tmem143, Slc43a2, Gadd45b, Prcp, Blcap, Sac3d1, Camsap1, Zfp638,
Cachd1, Chd1l, Wrnip1, Birc2, Prdx5, Sec61g, Rabgap1l, Tmem168, H2bc12, Arhgap28, Akirin2, Retsat, Ttbk2, Klhdc3, Thada, Lin9, Dync2h1, Clasrp, Zdhhc3, Prickle1, Cox5b-ps, Rbm22, Mras, Mkks, S100a1,
Wdr5, Crlf2, Gm10715, Ppp1r12b, Tsfm, Tmem41b, Arl8b, H2ac11, Sh2d7, Rprd1a, Msl2, Ndufa9, Elp4, Iffo2, Txndc16, Rcbtb1, Mboat7, Erp44, Gtf2h5, Chmp2b, Uvrag, Rbbp5, Slc25a29, Eefsec, Bckdk,
Chn2, Nosip, Mcts2, Ciao3, Sdc2, Tcam1, Phf21a, Aldh3b2, Rrp1, Sbds, Ppip5k1, Rpusd2, Arg2, Clns1a, Tstd2, Mybbp1a, Cnih4, Haus6, Bud31, Oas1b, Fbxw2, Xylb, Hnrnpd, Dnajc30, Scnn1a,
Fnbp1l, Pank2, Ift20, Plekhm3, Stx4a, Recql5, Shisa3, Ddx31, Farsa, Uba5, Otud1, Ccdc117, Rcan3, Rpl27a, Zfp263, Tubg1, Pigq, Wipf3, Garnl3, Gatd1, Klhl25, Paqr5, Polq, Taf5, Nub1,
Commd9, Galk2, P2rx2, Epha7, Slc35e2, Smim1, Pla2g6, Ap5b1, Rrp9, Scnn1g, Ascc3, Dcakd, Idh2, Tsc22d1, Ppm1k, Kif3b, Nradd, Auts2, Msrb3, Usp39, Gramd4, Timcc, Med27, Actg2, Tll2,
Parp6, Sesn3, Asic5, Ykt6, Cep57, Gm10720, G2e3, Pkp2, Atp6v1f, Tmem42, Fbh1, Hamp2, Mettl1, Pdap1, Utp20, Appl1, Irak3, Lmo4, Scn2a, Kif3a, Trio, Nop58, Taf9, Il1rl2, Lmtk2,
Spred3, Ppib, Adar, Selenok, Zfp60, Atg14, Tarbp2, Mab21l3, Tmem79, Cdc27, Zfp146, Pcnx4, Fmo1, Defb36, Ubn2, Kcnk2, Dlg3, Mon2, Sntb2, Dnajc2, A930002H24Rik, Arl13b, Fsbp, Tmem11, 9230109A22Rik,
Psat1, Cldn1, Lnx2, Atxn7l1, Itgal, Zc3h3, Smc2, Vnn3, Shox2, Srsf11, Bpnt2, Sgf29, Vamp2, Nit1, Setd5, Smarcal1, Irs1, Faap24, Ipp, Prxl2a, Slc12a5, Tspan14, Cbs, Casp2, Atp9a,
Tbca, Zswim1, Ttc39d, Pik3cd, Ccng2, Fam13b, Garin5a, Rbmxl1, Pml, Dhrs4, Rheb, Odam, Pccb, Smim26, Cirsr, Dhx37, Fbxl18, Etv1, Sh3bgrl2, Ceacam1, Faf1, Fem1al, Tspan12, Baalc, Cog3,
Acp6, Gtf2h3, Tcf15, Arid4b, Sack1h, Dnajb11, Mrgpra6, Spc24, Mrps12, Gng7, Aph1a, Herpud1, Rfesd, Serhl, Dsg2, Mif, Cttnbp2nl, Chid1, Cad, Large1, Nme5, Faah, Nr2f6, Specc1, Ces2g,
Xpo5, Foxc1, Zfp101, Golgb1, Sox4, Srrt, Cenpc1, Cd2ap, Cyp7b1, Atr, Rrn3, Ddx3x, Tmem147, Kxd1, Eif4g1, Rpf1, Map4k4, Aire, Septin2, Zbtb6, Rnf128, Gm11939, Alas1, Xrcc5, Dpf1,
Pdzk1, Proser3, Bloc1s3, Pacsin2, Prl6a1, Stk4, Lnpep, Comtd1, Spg21, Isy1, Arl6ip1, Slc25a16, Arhgef17, Hoxa3, Gulp1, Sf3b6, Ing5, Mccc1, Exoc5, Wbp4, Caml, Riox1, Ccng1, Rgs8, Ptpn18,
Slc5a1, Thoc3, Otud4, Psmd14, Otud7b, Nelfcd, Slc1a5, Ccnc, Osgep, Stard3, Kdm1b, Rc3h1, Fam135a, B4galt3, Sult1e1, Ikzf2, Cacul1, Ascc1, Chordc1, 2310022A10Rik, Slu7, Rcc2, Rbm39, Rpl36a, Sdhaf2,
Ppp6c, Sema6c, Lrsam1, Med13, Nbeal2, Xpa, Pabpc4l, P2ry4, Parp4, Pdxk, Mtarc2, Flywch2, Plec, Il6, Zfp598, Atp1a1, A930003A15Rik, Zfp764, Rtf1, Abca3, Hmbs, Slc25a23, Ttll12, Pigl, Rbak,
Vwa2, Fdxacb1, Dcph1, Tbc1d23, Bhlha15, Lemd2, Dnajb12, Bcl2l12, Vps25, Atp6ap1, Ciao2b, Atf1, Ncaph2, Smad6, Cdiptos, Ndufb5, Hypk, Pcna, Il22ra1, Zfp456, Me2, Mdn1, Smad1, Rab5b, Dusp11,
Chmp2a, Wdr77, Spry2, Cib4, Sirt6, Ssbp3, Gsap, Tst, Mlycd, Rexo1, Atp11a, Fmo5, Rnf44, Orc2, H2bc9, Noc2l, E2f1, Ndufb2, Slc22a1, Pias1, Cep350, Tspan4, Rdm1, Fyttd1, Zfp709,
Cdc40, Xpo1, Cnbp, Gm49948, Acyp1, Jdp2, Setd7, Nsun6, Klf10, Mrpl34, Rpl32, Zrsr2, Dynlt1, Lcmt1, Arhgap4, Bnip1, Gin1, Fkbp14, Pak4, Trim13, Fam133b, Zmynd8, Zscan22, Prdx4, Ttc1,
Fam117a, Rsu1, Atad3a, Drc2, Tbpl1, Cytip, Lrig2, Tnk2, Psmb2, Hint2, Nop14, Kidins220, Tomm70a, Pdlim3, Uqcc6, Abhd2, Ino80, Foxp4, Sae1, Sub1, Jup, Zcchc17, Dcaf12, Zcchc8, Tnrc18,
Pprc1, Pfkfb1, Rlf, Canx, Tmprss11f, Trak2, Gprasp1, Zfand5, Selenbp2, Arhgap17, Tmem170b, Gpatch1, Ephb6, Uba2, Cyp4a30b, Osbpl9, Mms22l, Eif4e2, Phldb1, Cnppd1, Lad1, A930033H14Rik, Def8, Acox2, Uqcrc1,
Ift54, Zdhhc16, Prorp, Tdg, Wdr75, Tnrc6c, Kpna4, Add3, Trim11, Nr1d1, Cacng3, Atf2, Map2k6, Got2, Gm12258, Tuba4a, Zfp963, Papss1, Inppl1, Zfp560, Nup133, Tbp, Kmt5a, Psmb3, Bcar3,
AA986860, Ptpru, Dnajc14, Gsdmd, Aox4, Pcm1, Brcc3, Scap, Oaz1, Sp5, Atad2, Nrbf2, Spsb3, Usp2, Kin, Ubap2, Thop1, Vamp4, Ascl4, Nars1, Ints7, Mmab, Asap3, Bclaf1, Rragc,
Cdcp1, Rbm19, Cog6, Zfp846, Maip1, Dnaaf19, Lama3, Brdt, Swap70, Tnik, Ankrd17, Thoc1, Dhrs7, Fhip2a, Slc5a6, Cdyl, Gopc, Orc1, Esam, Dcun1d5, Junb, Arid3a, Syn3, Tmem144, Arrb1,
Scaf8, Exd2, Tzmp1, Tex261, Szrd1, Paics, Zfp738, Dnph1, Mmp7, Terf2, Mpp2, Med30, Pdlim2, Selenof, Sil1, Cox17, Rbms2, Eif3b, Ap3s2, Sf3a1, Tgfb1i1, Cebpd, Tsnaxip1, Phb2, Slmap,
Gm28051, Dtna, Pdia5, Gfod2, Pard6b, Acot2, Gm49342, Sh3bp5, Hoxb13, Rnf41, Rffl, Sipa1l2, Med19, Arrdc1, Rps6ka5, Tm2d1, Atp13a3, Ranbp9, Gys1, Psmg3, Snx18, Isg20l2, Pjvk, Ap1m1, Urgcp,
Tmed10, Rasef, Serac1, Ap5z1, Nfil3, Yif1a, Ssr1, Cnksr3, Pate14, Gpr179, Lpin2, Kdm4d, Tm7sf2, Ilk, Dnajc24, Triqk, Rps15a, Rtn3, Mapkap1, Hnrnpul2, Vdac1, Dnajc3, Mrpl12, Tbc1d2, Suv39h1,
Cdc42ep4, Pex3, Sdhaf3, Phf12, Ormdl2, Mtnap1, Mtap, Dap, Rps19bp1, Aaas, Spag9, Ralbp1, Fign, Alkbh6, Trim3, Tomm20, Heatr6, Usp40, Tspan13, Kifap3, Lsm6, Utp14a, Zfp35, Gpr137, Cdkn2a,
Hgfac, Fbxl12, Zbtb5, Tle4, Lbp, Ift70b, Nkrf, Echs1, Flii, Snx5, Dhx40, Gcc1, 2310009B15Rik, Tmem63a, Cbr4, Dcxr, Hivep3, Rfk, Acsm3, Eif2a, Ercc4, Zfp874a, Vps29, Polr1e, Slc7a6os,
Sccpdh, Otof, Spopl, Sephs2, Nhlrc1, Kcnab3, Styx, Ppp1r2, Kctd2, P2rx4, Sbp, Mrpl46, Samhd1, Grpel1, Tmem222, Ifi27, Nf2, Pigr, Dnajc8, Uqcr10, Zkscan5, Ccdc159, Pgap3, Sdf2l1, Mapre1,
Eef1e1, Xpnpep3, Etf1, Zranb1, Igsf8, Icam5, Eif2s1, Snx10, Osbp2, Saal1, Rps14, Caap1, Ankrd50, Cfap46, Snx11, Ppp1r3c, Ormdl3, Ext2, Dcst1, Usp21, Rhoa, Bphl, Riok3, Snx4, Zfp84,
Snx8, Spint2, Pou2af3, Mrps16, Efcab12, Kctd18, Chfr, Mrps21, Ccdc38, Catip, F2rl1, Vps33b, Stk25, Zmym4, Lipt1, Vav2, Bnip3l, Sf3a3, Hirip3, Pdcd2, Ppil4, Acsf3, Topbp1, Tmem126b, Slc9d1,
Cep89, Rnf14, Zfp704, Fam171a1, Ttll9, Ctsd, Wdr81, Cnksr1, Kdm5c, Zbtb37, Rp9, Lct, Irf3, Ppp1r8, Tmtc2, Scyl2, Harbi1, Smg9, Smyd3, Stt3b, Tssk6, Scrn3, Pde8b, Hnrnpul1, Zfand2b,
Clic4, Pola2, Ccn5, Septin1, Ephx3, Epb41l4b, Tspyl4, Epn2, Phc3, Chd7, Mrpl18, Las1l, Msmo1, Slc41a3, B3galt6, Tle1, Ctbs, Cnnm2, Nabp2, Polr3d, Cyp4v3, Zfp933, Gpx5, Creb3, Tatdn2,
Stard9, Mrpl35, Relch, Ciao2a, B3galnt1, Cand1, Ptch1, Pla2g4a, Nkpd1, Rnf114, Mafa, Uxs1, Ap2m1, Abcb7, Itpkb, Mysm1, Haus5, Hsd17b4, Tra2a, Rbm27, Ddx24, Acot6, Cited4, Flnb, Pcmtd2,
Zfp93, Clcn4, Zfp12, Garin1b, Arid1a, Napg, Apex2, Rpl21, Dlgap4, Hook2, Nek7, Mfge8, Ttll13, Angptl6, Pcsk4, Morn5, Neil1, Trex2, Zfp937, Lamc1, Gli1, Atp5f1e, Slc30a7, Tmem179b, Psma6,
Eloa, Dmtf1, Atpaf2, Ints5, Rdh16f1, Ccnt1, Abr, Eif2b5, Uap1, Coq5, Clptm1, Bfar, Ppp1r3e, Gatad1, Tut1, Mpdu1, Zfp867, Rad1, Dpf3, Slc25a20, Nipa2, Zbtb14, Dusp3, Cda, Cklf
